Organism: Homo sapiens
Source: Harmonizome dataset GO Biological Process Annotations 2025
Set type: biological process
Association: gene-biological process associations from curated gene annotations
Measurement: association by literature curation

Genes (11):
AFDN, F11R, RAB1A, RAB1B, RAP2B, RAP2C, RAPGEF2, RAPGEF6, TJP1, TJP2, TJP3

Gene list: establishment of endothelial intestinal barrier
The establishment of a barrier between endothelial cell layers of the intestine to exert specific and selective control over the passage of water and solutes, thus allowing formation and maintenance of compartments that differ in fluid and solute composition. (Gene Ontology, GO_0090557)
Link: http://amigo.geneontology.org/amigo/term/GO:0090557
